GO term: positive regulation of aldosterone secretion
Species: Rattus norvegicus
Database: Gene Ontology annotations
Description: Any process that activates or increases the frequency, rate or extent of aldosterone secretion.
Identifier: GO:2000860
Parent terms: is a positive regulation of mineralocorticoid secretion; is a regulation of aldosterone secretion
Regulates: positively regulates aldosterone secretion
Aspect: biological process
Evidence codes: IDA direct assay; ISO sequence orthology

Genes annotated directly (3):
- Bmp6 (bone morphogenetic protein 6): involved in, IDA PMID:22538126
- C1qtnf1 (C1q and TNF related 1): involved in, ISO
- Dab2 (DAB adaptor protein 2): involved in, IDA PMID:17303656
